GO term: granulosa cell differentiation
Species: Rattus norvegicus
Database: Gene Ontology annotations
Description: The process in which a relatively unspecialized cell acquires the specialized features of a granulosa cell, a supporting cell for the developing female gamete in the ovary of mammals.
Identifier: GO:0060014
Parent terms: is a epithelial cell differentiation
Child terms with annotated genes: cumulus cell differentiation (2)
Aspect: biological process
Evidence codes: IEP expression pattern; ISO sequence orthology

Genes annotated directly (3):
- Capn5 (calpain 5): involved in, IEP PMID:19415717
- Cyp11a1 (cytochrome P450, family 11, subfamily a, polypeptide 1): involved in, IEP PMID:2176216
- Foxl2 (forkhead box L2): acts upstream of or within, ISO

Further genes annotated to more specific terms (2):
- Npr2 (natriuretic peptide receptor 2)
- Nppc (natriuretic peptide C)
